Organism: Caenorhabditis elegans
Source: WormEnrichr library PPI Hubs BioGRID 2018
Set type: interaction partners of the named gene

Genes (9):
- apc-11 (Anaphase-promoting complex subunit 11)
- C39D10.7 (Chitin-binding type-2 domain-containing protein)
- gpd-3 (Glyceraldehyde-3-phosphate dehydrogenase 3)
- hsp-110 (Heat shock protein 110)
- pal-1 (Homeobox protein pal-1)
- rpl-21 (Large ribosomal subunit protein eL21)
- rpl-3 (Large ribosomal subunit protein uL3)
- unc-87 (Protein unc-87)
- Y71G12B.27 (Cyclin-dependent kinases regulatory subunit)

Set: apc-2
